microRNA set: lung cell differentiation (GO:0060479)
Species: Rattus norvegicus
Database: miEAA, GO Annotations indirect mature

microRNAs (1):
rno-miR-200a-3p
